GMNN (Homo sapiens): relations recorded in MSigDB transcription factor motif sets

GMNN has its expression controlled by E2F1; E2F4; HNF1A; NRF1; RB1; TFDP1; TFDP2.